# neurotensin receptor activity, non-G protein-coupled (GO:0030379)

Organism: Mus musculus
Source: miEAA, GO Annotations indirect mature

microRNAs (15):
mmu-miR-466i-3p mmu-miR-669m-3p mmu-miR-466n-3p mmu-miR-466a-3p mmu-miR-466d-3p mmu-miR-467g mmu-miR-297b-3p mmu-miR-344e-3p mmu-miR-362-3p mmu-miR-466e-3p mmu-miR-329-3p mmu-miR-410-3p mmu-miR-340-5p mmu-miR-344d-3p mmu-miR-142a-5p
